Organism: Homo sapiens
Source: Harmonizome dataset CTD Gene-Chemical Interactions
Set type: chemical
Association: gene-chemical associations by manual literature curation
Measurement: association by literature curation

Genes (367):
ABCA1, ABCB1, ABCC1, ABCC2, ABCC4, ABCC5, ABCG2, ACACA, ACADVL, ACE, ACLY, ACTA2, ACTB, ACTC1, AFP, AGT, AHR, AIFM1, AKR1C3, AKT1, ALB, ALDOA, ALOX12, ANXA1, ANXA2,
ANXA5, APOB, APP, AR, ARF3, ARNT, ATM, BAD, BAK1, BAX, BCL2, BCL2L1, BID, BIRC5, CASP1, CASP12, CASP3, CASP6, CASP7, CASP8, CASP9, CAT, CAV1, CAV2, CAVIN1,
CBR1, CCKAR, CCL2, CCL5, CCNB1, CCND1, CCNE1, CD40, CDC25C, CDK1, CDK2, CDK4, CDKN1A, CDKN1B, CEBPB, CEBPD, CFAP74, CFL1, CFLAR, CFTR, CHEK1, CHEK2, CHUK, CKB, CLDN4,
COL1A1, COL3A1, COMT, CREB1, CREBBP, CRP, CS, CSF2, CTNNB1, CXCL10, CXCL8, CYCS, CYP19A1, CYP1A1, CYP1A2, CYP1B1, CYP2C19, CYP2C8, CYP2C9, CYP2D6, CYP2E1, CYP3A4, DDIT3, DEFA1, DIABLO,
DIO2, DNMT1, DYNC1H1, EDN1, EGF, EGFR, EGLN1, EGR1, EIF2A, EIF2AK2, EIF3A, EIF4A1, ENO1, EPAS1, EPHX2, ERBB2, ERBB3, ERP29, ESR1, ESR2, F2, F3, FADD, FASLG, FASN,
FH, FN1, FOS, FSHB, G6PD, GADD45A, GADD45B, GAPDH, GLI1, GLO1, GLRA1, GLUD2, GPER1, GRPEL1, GSK3A, GSK3B, GSR, GSTP1, H2AX, H3-4, HBB, HBG2, HEBP2, HGF, HIF1A,
HMGB1, HMGCR, HMOX1, HNRNPA2B1, HNRNPH3, HOOK2, HRAS, HSD11B1, HSD11B2, HSF1, HSF2, HSF4, HSP90AB1, HSP90B1, HSPA1A, HSPA1B, HSPA4, HSPA5, HSPA8, HSPB1, HSPD1, HSPE1, HTRA2, ICAM1, IDO1,
IFNG, IKBKB, IL1B, IL2, IL4, IL6, IMMT, INS, IQCF1, JUN, JUND, KEAP1, KIF15, KLK2, KLK3, KMT2A, KRAS, KRT1, LCAT, LDHA, LDHB, LEP, LMNA, LMNB1, MAP2K1,
MAPK1, MAPK10, MAPK13, MAPK14, MAPK3, MAPK8, MAPK9, MCL1, MCOLN1, MDM2, MEN1, MET, MGST1, MKI67, MMP1, MMP13, MMP2, MMP7, MMP9, MRPL13, MRPS22, MTOR, MYC, MYO5A, NAA15,
NCF1, NDUFS1, NEDD8, NFATC1, NFE2L2, NFKB1, NFKBIA, NFYA, NIN, NME4, NOS2, NOS3, NQO1, NQO2, NR1I2, NR1I3, NR3C1, NRAS, NT5E, OCLN, P4HB, PA2G4, PAFAH1B1, PARP1, PBRM1,
PCNA, PDGFB, PEBP1, PFN1, PGAM1, PIK3CG, PIN1, PKM, PLAT, PLAU, POLDIP2, PON1, POR, PPARA, PPARD, PPARG, PPIA, PPIL4, PPM1D, PRDX1, PRDX2, PRDX4, PRKCD, PTEN, PTGR1,
PTGS1, PTGS2, PTK2, RACK1, RAF1, RB1, RBM4, RELA, ROCK1, RPS6, RPS6KA5, RPS6KB1, RPSA, S100B, SDHC, SELE, SELP, SFN, SHBG, SIRT1, SLC11A2, SLC16A1, SLC22A6, SLC22A8, SLC23A1,
SLC23A2, SLC2A1, SLC2A2, SLC39A14, SLC5A5, SNCA, SOD1, SOD2, SP1, SP3, SP4, STAT1, STMN1, SULT1A1, SULT1A3, SULT1E1, TAGLN2, TBK1, TCF4, TERF2, TF, TFRC, TG, TGFA, TGFB1,
TIMP1, TJP1, TKT, TNF, TNFRSF10A, TNFRSF10B, TNFSF10, TNFSF11, TP53, TP53I3, TP63, TP73, TPI1, TPO, TRADD, TSFM, TSHB, TSHR, TUBA1A, TUBA1C, TUBA8, TUFM, TYMS, TYR, UBB,
UGDH, UGT1A1, UGT1A10, UGT1A3, UGT1A7, UGT1A8, UGT1A9, UGT2B15, VCAM1, VDAC1, VEGFA, VHL, WEE1, XIAP, XPC, YWHAE, ZNF624

Gene list: Quercetin
A pentahydroxyflavone having the five hydroxy groups placed at the 3-, 3'-, 4'-, 5- and 7-positions. (Chemical Entities of Biological Interest Ontology, CHEBI_16243)
Link: http://ctdbase.org/detail.go?type=chem&acc=D011794
